# GOBP_NEGATIVE_REGULATION_OF_SINGLE_STRANDED_VIRAL_RNA_REPLICATION_VIA_DOUBLE_STRANDED_DNA_INTERMEDIATE

Organism: Mus musculus
Source: MSigDB 2026.2.Mm, GO biological process

negative regulation of single stranded viral RNA replication via double stranded DNA intermediate

Members (7):
Trim28, Aicda, Setdb1, Inpp5k, Hmga2, Zfp809, Apobec3

Exact source: GO:0045869
